GO term: protein-lysine N-methyltransferase activity
Species: Xenopus laevis
Database: Gene Ontology annotations
Description: Catalysis of the transfer of a methyl group from S-adenosyl-L-methionine to the epsilon-amino group of a lysine residue in a protein substrate.
Identifier: GO:0016279
Synonyms: protein (lysine) methyltransferase activity; protein lysine methylase activity
Parent terms: is a protein methyltransferase activity; is a lysine N-methyltransferase activity
Child terms with annotated genes: calmodulin-lysine N-methyltransferase activity (1); histone H3K79 methyltransferase activity (2); histone H4K20 methyltransferase activity (9); histone H3K4 methyltransferase activity (18); histone H3K9 methyltransferase activity (8); histone H3K36 methyltransferase activity (8); histone H3K27 methyltransferase activity (5)
Aspect: molecular function
Evidence codes: IEA electronic annotation; ISS sequence or structural similarity

Genes annotated directly (2):
- etfbkmt.S (electron transfer flavoprotein subunit beta lysine methyltransferase S homeolog): enables, ISS; IEA
- smyd5.L (SMYD family member 5 L homeolog): enables, ISS; IEA

Genes annotated directly: enables, IEA; ISS (5):
- smyd2.L (SET and MYND domain containing 2 L homeolog)
- setd6.L (SET domain containing 6 L homeolog)
- eef1akmt1.S (EEF1A lysine methyltransferase 1 S homeolog)
- smyd2.S (SET and MYND domain containing 2 S homeolog)
- atpsckmt.S (ATP synthase c subunit lysine N-methyltransferase S homeolog)

Genes annotated directly: enables, IEA (12):
ehmt1.L, antkmt.L, setd4.L, eef1akmt2.S, mettl13.S, ehmt2.L, XB5913776.L, setd7.L, eef1akmt3.L, kmt5a.L, setd2.L, kmt5a.S

Further genes annotated to more specific terms (37):
- kmt5c.S (lysine (K)-specific methyltransferase 5C S homeolog)
- ezh1.L (enhancer of zeste 1 polycomb repressive complex 2 subunit L homeolog)
- kmt2a.S (lysine methyltransferase 2A S homeolog)
- kmt5b.L (lysine methyltransferase 5B L homeolog)
- prdm6.S (PR domain 6 S homeolog)
- dot1l.L (DOT1-like histone H3K79 methyltransferase L homeolog)
- smyd1.L (SET and MYND domain containing 1 L homeolog)
- nsd2.L (nuclear receptor binding SET domain protein 2 L homeolog)
- suv39h2.S (suppressor of variegation 3-9 homolog 2 S homeolog)
- setd1a.S (SET domain containing 1A S homeolog)
- nsd3.L (nuclear receptor binding SET domain protein 3 L homeolog)
- prdm2.S (PR domain containing 2, with ZNF domain S homeolog)
- nsd1.S (nuclear receptor binding SET domain protein 1 S homeolog)
- kmt5c.L (lysine (K)-specific methyltransferase 5C L homeolog)
- camkmt.L (calmodulin-lysine N-methyltransferase L homeolog)
- ezh2.S (enhancer of zeste 2 polycomb repressive complex 2 subunit S homeolog)
- ezh1.S (enhancer of zeste 1 polycomb repressive complex 2 subunit S homeolog)
- suv39h1.L (suppressor of variegation 3-9 homolog 1 L homeolog)
- suv39h1.S (suppressor of variegation 3-9 homolog 1 S homeolog)
- setd1b.L (SET domain containing 1B L homeolog)
- prdm6.L (PR domain 6 L homeolog)
- kmt5b.S (lysine methyltransferase 5B S homeolog)
- nsd1.L (nuclear receptor binding SET domain protein 1 L homeolog)
- suv39h2.L (suppressor of variegation 3-9 homolog 2 L homeolog)
- kmt2d.L (lysine methyltransferase 2D L homeolog)
- dot1l.S (DOT1-like histone H3K79 methyltransferase S homeolog)
- XB5904899.L (uncharacterized XB5904899 L homeolog)
- setdb1.S (SET domain bifurcated 1 S homeolog)
- setd1b.S (SET domain containing 1B S homeolog)
- setdb2.S (SET domain bifurcated 2 S homeolog)
- kmt2a.L (lysine methyltransferase 2A L homeolog)
- kmt2c.S (lysine methyltransferase 2C S homeolog)
- setd1a.L (SET domain containing 1A L homeolog)
- kmt2b.L (lysine methyltransferase 2B L homeolog)
- nsd2.S (nuclear receptor binding SET domain protein 2 S homeolog)
- ezh2.L (enhancer of zeste 2 polycomb repressive complex 2 subunit L homeolog)
- setdb1.L (SET domain bifurcated 1 L homeolog)
